microRNA set: GO0008330 protein tyrosine threonine phosphatase activity
Species: Homo sapiens
Database: miEAA, miRWalk GO mature

microRNAs (6):
hsa-miR-101-3p hsa-miR-122-5p hsa-miR-124-3p hsa-miR-181a-5p hsa-miR-26b-5p hsa-miR-29b-3p
